SB-714786
Homo sapiens, Probes & Drugs

Targets (13):
- ADRA1B (adrenoceptor alpha 1B): biochemical pActivity 6.0
- ADRB2 (adrenoceptor beta 2): biochemical pActivity 5.7
- DRD2 (dopamine receptor D2): biochemical pActivity 5.5
- DRD3 (dopamine receptor D3): biochemical pActivity 6.0
- HTR1A (5-hydroxytryptamine receptor 1A): antagonist; biochemical pActivity 6.5; cellular pActivity 6.5
- HTR1B (5-hydroxytryptamine receptor 1B): antagonist; biochemical pActivity 6.7; cellular pActivity 6.7
- HTR1D (5-hydroxytryptamine receptor 1D): antagonist; biochemical pActivity 9.1; cellular pActivity 9.1
- HTR1F (5-hydroxytryptamine receptor 1F): biochemical pActivity 5.7
- HTR2B (5-hydroxytryptamine receptor 2B): biochemical pActivity 5.9
- HTR2C (5-hydroxytryptamine receptor 2C): biochemical pActivity 5.5
- HTR5A (5-hydroxytryptamine receptor 5A): biochemical pActivity 5.5
- HTR7 (5-hydroxytryptamine receptor 7): biochemical pActivity 6.3
- SLC6A4 (solute carrier family 6 member 4): biochemical pActivity 6.5
